Organism: Caenorhabditis elegans
Source: WormEnrichr library GO Cellular Component GeneRIF Predicted zscore
Set type: genes predicted for the term from their co-expression with genes already linked to it

Genes (200):
act-2, ani-1, aph-1, apr-1, ari-1.4, arle-14, B0041.8, B0205.9, bath-42, brf-1, bub-3, C08F8.3, C37C3.9, C49F5.6, C50B6.3, C50E3.12, capg-2, cdc-25.1, cdk-1, cec-3, cfim-2, chtl-1, cids-2, clec-87, clec-91,
cpb-3, cpf-1, cpna-3, crml-1, ctf-4, cyb-1, cyk-4, D1044.6, D1046.2, dcap-2, ddx-17, div-1, dnj-5, dnsn-1, dpf-3, drp-1, dscc-1, dsh-2, dut-1, edc-3, efl-1, ekl-5, ent-1, ent-6, era-1,
ergo-1, erh-1, eri-1, F09G2.8, F10E9.3, F14D7.2, F14H3.6, F23D12.2, F30F8.1, F40F8.11, F41G3.6, F46B6.5, F48A11.4, F59E12.1, fbxl-2, flh-1, fzy-1, gad-1, gld-3, glp-1, gpd-1, hda-1, hil-4, hil-5, hira-1,
hsr-9, icp-1, ifet-1, ify-1, imb-2, imp-1, ints-7, isw-1, K02F6.7, K08F9.4, K09E3.7, lag-1, larp-5, lem-3, lex-1, lin-53, lmn-1, lrr-1, mans-4, mbtr-1, mcm-10, mcm-2, mcm-3, mcm-4, mcm-6,
mcm-7, meg-1, meg-2, meg-3, meg-4, mes-1, mes-4, mex-1, mex-5, mex-6, mig-5, mip-2, nasp-2, nop-1, npp-10, npp-19, npp-22, npp-5, npp-8, ntl-2.2, oef-1, orc-1, orc-3, orc-4, orc-5,
otub-4, paa-1, pafo-1, pash-1, patr-1, pcaf-1, pcn-1, pgap-1, picc-1, pir-2, plk-1, pold-1, pri-1, pri-2, puf-6, puf-7, R05G9.3, R09A8.2, rcor-1, rgs-8.1, rgs-8.2, rif-1.1, rnr-1, rpa-1, samp-1,
sel-10, set-21, set-22, set-4, skpt-1, slc-17.2, slx-1, sna-1, sna-2, snpc-1.1, spd-2, spn-4, spt-16, srgp-1, sumv-1, sun-1, sur-2, swsn-2.2, T04D3.5, T05F1.2, T10B11.8, tba-1, tba-2, tbb-1, tbg-1,
tbp-1, tdp-1, tftc-3, tim-1, tlf-1, tlk-1, trcs-2, tsp-12, ubc-25, ubq-1, ulp-2, usip-1, wapl-1, wdr-5.1, wee-1.3, Y106G6H.6, Y24F12A.1, Y48G1C.8, Y57A10A.13, Y67H2A.10, Y77E11A.7, ZC308.4, zen-4, zif-1, zyg-12

Gene set: microtubule organizing center part (GO:0044450)
